damaged DNA binding (GO:0003684)
Caenorhabditis elegans, WormEnrichr library GO Molecular Function GeneRIF Predicted zscore

Set type: genes predicted for the term from their co-expression with genes already linked to it

Genes (200):
K12D12.5 pgap-1 Y73B3A.1 T19B4.5 K11H3.8 F46B6.5 acs-13 samp-1 Y65A5A.2 C27D9.1 Y56A3A.16 deps-1 rme-2 zyg-11 xpf-1 R04D3.3 tbc-20 pos-1 Y54G2A.12 R02F2.4 inx-22 ZK616.5 har-2 gln-5 zipt-7.1
gyg-2 duo-1 T21B10.3 mex-6 mina-1 usip-1 spn-4 gfat-2 dgtr-1 skr-17 hrde-1 mex-1 K11H3.4 mut-7 sumv-1 let-99 mrp-4 rpt-1 R119.1 C27C12.3 cpar-1 oops-1 memi-1 puf-7 lotr-1
F52B5.2 marc-3 kca-1 bath-30 C50B6.3 T21B10.4 memi-3 H04D03.2 F33E11.3 pup-2 F56C9.6 ooc-3 tdpt-1 sqv-1 snpc-1.2 egg-4 maph-1.2 dsb-2 C50E3.5 F54D11.3 F45F2.10 cpg-1 puf-6 T07C4.3 C16C8.12
chl-1 cpg-2 klc-1 ubxn-6 prg-1 W06B4.1 npp-14 tbc-2 rskn-1 ced-3 nos-1 gldi-5 hpo-40 such-1 asfl-1 cpb-3 ifet-1 mre-11 wago-4 zif-1 memi-2 cdc-25.1 egg-3 rnp-8 B0432.8
npp-9 ima-2 chin-1 ari-1.4 gras-1 Y57A10A.31 dna-2 cbd-1 plk-2 uba-1 ZK637.6 cyb-2.1 puf-11 glh-1 C01F1.6 Y53C12A.11 gla-3 wago-1 nemp-1 orc-1 nefr-1 plk-3 wee-1.3 apx-1 zwl-1
oma-2 T01C3.3 cdc-7 atx-3 pold-1 msh-6 puf-5 srdf-3 gld-1 parp-1 egg-2 cdc-48.1 mip-1 sun-1 hmg-12 eif-2A puf-10 F33G12.3 cyb-2.2 fsn-1 F54E12.2 rad-54.L cye-1 sqv-5 fem-3
wdr-5.3 ima-1 glh-4 xnd-1 T09F3.2 cey-3 zim-3 T24D1.3 K09E3.7 rcor-1 Y41D4B.4 meg-1 ntl-2.2 Y75B12B.1 F56C9.3 puf-8 meg-2 Y43E12A.3 B0261.7 cey-2 elli-1 egg-6 D1044.6 smc-6 mex-5
gld-3 T22D1.5 F55A11.7 sep-1 R07B7.2 Y37H2A.12 abi-1 glp-1 egg-1 hop-1 W03C9.2 mip-2 daz-1 rmh-1 rga-3 bath-15 F33E11.2 puf-3 C06A5.8 him-3 T24D1.2 meg-4 haps-1 cgh-1 cyp-31A2
